JNJ-54082730
Homo sapiens, Probes & Drugs

Targets (4):
- PDE3A (phosphodiesterase 3A): biochemical pActivity 5.48
- PDE2A (phosphodiesterase 2A): biochemical pActivity 9.05; cellular pActivity 9.09
- PDE10A (phosphodiesterase 10A): biochemical pActivity 7.52; cellular pActivity 6.99
- PDE3B (phosphodiesterase 3B): biochemical pActivity 5.48
